GOBP_NEGATIVE_REGULATION_OF_LYMPHOCYTE_MIGRATION
Mus musculus, MSigDB 2026.2.Mm, GO biological process

negative regulation of lymphocyte migration

Exact source: GO:2000402

Members (15):
- Adtrp (androgen dependent TFPI regulating protein)
- Akt1 (Akt serine/threonine kinase 1)
- Apod (apolipoprotein D)
- Ccl2 (C-C motif chemokine ligand 2)
- Cd200 (CD200 molecule)
- Cd200r1 (CD200 receptor 1)
- Cd69 (CD69 antigen)
- Gcsam (germinal center associated, signaling and motility)
- Il27ra (interleukin 27 receptor, alpha)
- Klrk1 (killer cell lectin-like receptor subfamily K, member 1)
- Lrch1 (leucine-rich repeats and calponin homology (CH) domain containing 1)
- Mia3 (MIA SH3 domain ER export factor 3)
- Padi2 (peptidyl arginine deiminase, type II)
- Ripor2 (RHO family interacting cell polarization regulator 2)
- Wasl (WASP like actin nucleation promoting factor)
